Organism: Mus musculus
Source: miEAA, miRWalk GO mature

microRNAs (6):
mmu-miR-124-3p, mmu-miR-136-5p, mmu-miR-19b-3p, mmu-miR-340-5p, mmu-miR-758-3p, mmu-miR-9-5p

microRNA set: GO0071625 vocalization behavior
